Relations of Homo sapiens KRT3 in MSigDB transcription factor motif sets, through Pathway Commons

KRT3 has its expression controlled by CRX; PITX2.